Disease: reducing body myopathy 1A
Species: Rattus norvegicus
Database: Rat Genome Database disease ontology annotations
Description: A myopathy that is characterized by by the presence of intracytoplasmic inclusion bodies strongly stained by menadione-linked alpha-glycerophosphate dehydrogenase in the absence of substrate, alpha-glycerophosphate, with infantile or early childhood onset, and that has material basis in mutation in the FHL1 gene on chromosome Xq26.
Identifier: DOID:0080090
Synonyms: RBMX1A; severe X-linked reducing body myopathy 1A with infantile or early childhood onset; severe X-linked reducing body myopathy, early-onset
Parent terms: is a X-linked dominant disease; is a Reducing Body Myopathies
Evidence codes: ISO sequence orthology

Genes annotated directly (1):
- Fhl1 (four and a half LIM domains 1): ISO from CTD; ISO from OMIM; ISO from ClinVar PMID:18274675
